Structure: hyp6
Species: Caenorhabditis elegans
Database: Alliance of Genome Resources curated wild-type expression
Description: Cylindrical hypodermal syncytium in head
Identifier: WBbt:0004679
Parent terms: is a hypodermal cell; is a syncytium; part of anterior hypodermis

Genes expressed here (59):
- mir-47 (ncRNA): (Nematoda Life Stage, in situ reporter) PMID:18981266
- mir-785 (ncRNA): (Nematoda Life Stage, in situ reporter) PMID:18981266
- mir-35 (ncRNA): (Nematoda Life Stage, in situ reporter) PMID:18981266
- cdc-42 (Cell division control protein 42 homolog): (Nematoda Life Stage, in situ reporter) PMID:29608564
- mir-359 (ncRNA): (Nematoda Life Stage, in situ reporter) PMID:18981266
- mir-46 (ncRNA): (Nematoda Life Stage, in situ reporter) PMID:18981266
- mir-53 (ncRNA): (Nematoda Life Stage, in situ reporter) PMID:18981266
- eff-1 (Protein kinase domain-containing protein): (Nematoda Life Stage, in situ reporter) PMID:11879640; (comma embryo Ce, immunohistochemistry) PMID:26854231
- ceh-14 (LIM/homeobox protein ceh-14): (Nematoda Life Stage, in situ reporter) PMID:11180807
- kin-16 (Receptor-like tyrosine-protein kinase kin-16): (Nematoda Life Stage, in situ reporter) PMID:8413302
- mir-241 (ncRNA): (Nematoda Life Stage, in situ reporter) PMID:18981266
- cuc-1 (Copper transport protein ATOX1): (Nematoda Life Stage, in situ reporter) PMID:9862443
- wrt-8 (Warthog protein 8 N-product): (Nematoda Life Stage, in situ reporter) PMID:10523520
- vha-17 (V-type proton ATPase subunit e): (Nematoda Life Stage, immunohistochemistry) PMID:15866168
- qua-1 (Protein qua-1): (Nematoda Life Stage, in situ reporter) PMID:16122351; (Nematoda Life Stage, in situ reporter) PMID:16502424
- wrt-1 (Warthog protein 1 N-product): (Nematoda Life Stage, in situ reporter) PMID:10523520
- pax-3 (Paired box protein 3 homolog): (embryo Ce, in situ reporter) PMID:26953187
- mlt-10 (Molting protein mlt-10): (Nematoda Life Stage, in situ reporter) PMID:16122351; (Nematoda Life Stage, in situ reporter) PMID:20335506
- mir-79 (ncRNA): (Nematoda Life Stage, in situ reporter) PMID:18981266
- mir-230 (ncRNA): (Nematoda Life Stage, in situ reporter) PMID:18981266
- ltd-1 (Lim and transglutaminase domain protein ltd-1): (Nematoda Life Stage, in situ reporter) PMID:12204272
- lin-29 (C2H2-type domain-containing protein;Zinc finger transcription factor lin-29): (Nematoda Life Stage, immunohistochemistry) PMID:8756296
- mir-235 (ncRNA): (Nematoda Life Stage, in situ reporter) PMID:18981266
- cpz-1 (Cathepsin Z-1): (Nematoda Life Stage, in situ reporter) PMID:14630920
- mir-237 (ncRNA): (Nematoda Life Stage, in situ reporter) PMID:18981266
- mir-42 (ncRNA): (Nematoda Life Stage, in situ reporter) PMID:18981266
- hbl-1 (C2H2-type domain-containing protein;Hunchback-like protein): (Nematoda Life Stage, in situ reporter) PMID:9917360
- lon-3 (Cuticle collagen lon-3): (Nematoda Life Stage, in situ reporter) PMID:12019225
- hpl-1 (Chromobox protein homolog hpl-1): (Nematoda Life Stage, in situ reporter) PMID:16905130
- nas-36 (Zinc metalloproteinase nas-36): (Nematoda Life Stage, in situ reporter) PMID:15255192
- alr-1 (Homeobox ARX homolog alr-1): (Nematoda Life Stage, in situ reporter) PMID:16055504
- nas-37 (Zinc metalloproteinase nas-37): (Nematoda Life Stage, in situ reporter) PMID:15255192
- sur-5 (Acetoacetyl-CoA synthetase): (Nematoda Life Stage, in situ reporter) PMID:9671465
- mir-788 (ncRNA): (Nematoda Life Stage, in situ reporter) PMID:18981266
- rncs-1 (ncRNA): (Nematoda Life Stage, in situ reporter) PMID:18723671
- mir-84 (ncRNA): (Nematoda Life Stage, in situ reporter) PMID:18981266
- elt-3 (Transcription factor elt-3): (Nematoda Life Stage, immunohistochemistry) PMID:10191044
- sma-6 (Serine/threonine-protein kinase receptor sma-6): (Nematoda Life Stage, in situ reporter) PMID:11784045
- lrp-1 (Low-density lipoprotein receptor-related protein): (Nematoda Life Stage, immunohistochemistry) PMID:9876188
- mlt-7 (Peroxidase mlt-7 light chain): (Nematoda Life Stage, in situ reporter) PMID:19406744
- mir-71 (ncRNA): (Nematoda Life Stage, in situ reporter) PMID:18981266
- mir-41 (ncRNA): (Nematoda Life Stage, in situ reporter) PMID:18981266
- egl-44 (TEA domain-containing protein;Transcription enhancer factor-like protein egl-44): (Nematoda Life Stage, in situ reporter) PMID:11274062
- lin-4 (ncRNA): (Nematoda Life Stage, in situ reporter) PMID:18981266
- btbd-10 (BTB domain-containing protein): (Nematoda Life Stage, in situ reporter) PMID:11997343
- mir-238 (ncRNA): (Nematoda Life Stage, in situ reporter) PMID:18981266
- clh-1 (CBS domain-containing protein): (Nematoda Life Stage, in situ reporter) PMID:11078724
- let-7 (ncRNA): (Nematoda Life Stage, in situ reporter) PMID:18981266
- mir-44 (ncRNA): (Nematoda Life Stage, in situ reporter) PMID:18981266
- kin-15 (Receptor-like tyrosine-protein kinase kin-15;receptor protein-tyrosine kinase): (Nematoda Life Stage, in situ reporter) PMID:8413302
- mlt-8 (uncharacterized protein): (Nematoda Life Stage, in situ reporter) PMID:16122351
- smf-3 (NRAMP-like transporter smf-3): (Nematoda Life Stage, in situ reporter) PMID:19924247
- pps-1 (Sulfate adenylyltransferase): (Nematoda Life Stage, in situ reporter) PMID:16497669
- pnc-1 (nicotinamidase): (Nematoda Life Stage, in situ reporter) PMID:24753121
- cut-6 (Cuticlin-6): (Nematoda Life Stage, in situ reporter) PMID:12921736
- ceh-32 (Homeobox protein ceh-32): (Nematoda Life Stage, immunohistochemistry) PMID:11476572
- wrt-4 (Warthog protein 4 N-product): (Nematoda Life Stage, in situ reporter) PMID:10523520
- dpy-7 (Cuticle collagen dpy-7): (Nematoda Life Stage, in situ reporter) PMID:9121480
- unc-130 (Forkhead box protein unc-130): (Nematoda Life Stage, immunohistochemistry) PMID:11018015
